# interkinetic nuclear migration

Organism: Homo sapiens
Source: Gene Ontology annotations
Aspect: biological process
Evidence codes: IEA electronic annotation; ISS sequence or structural similarity

The movement of the nucleus of the ventricular zone cell between the apical and the basal zone surfaces. Mitosis occurs when the nucleus is near the apical surface, that is, the lumen of the ventricle.

Genes annotated directly (3):
- HOOK3 (hook microtubule tethering protein 3): involved in, ISS; IEA
- PCM1 (pericentriolar material 1): involved in, ISS; IEA
- DOCK7 (dedicator of cytokinesis 7): involved in, ISS

Identifier: GO:0022027
Parent terms: is a nuclear migration; part of cell proliferation in forebrain
